FAM209A (Homo sapiens): relations recorded in curated interaction databases

FAM209A interacts with ADGRE2 (IntAct/BioGRID) [PMID 32296183]; ADIPOQ (IntAct/BioGRID) [PMID 32296183]; AGTRAP (IntAct/BioGRID) [PMID 32296183]; AIG1 (IntAct/BioGRID) [PMID 32296183]; ALG8 (IntAct/BioGRID) [PMID 32296183]; ANKRD46 (IntAct/BioGRID) [PMID 32296183]; APMAP (IntAct/BioGRID) [PMID 32296183]; APOC3 (IntAct/BioGRID) [PMID 32296183]; APOD (IntAct/BioGRID) [PMID 32296183]; APOL2 (IntAct/BioGRID) [PMID 32296183]; AQP1 (IntAct/BioGRID) [PMID 32296183]; AQP2 (IntAct/BioGRID) [PMID 32296183]; AQP3 (IntAct/BioGRID) [PMID 32296183]; ARV1 (IntAct/BioGRID) [PMID 32296183]; ASGR1 (IntAct/BioGRID) [PMID 32296183]; ATP13A1 (IntAct/BioGRID) [PMID 32296183]; B4GALNT2 (IntAct/BioGRID) [PMID 32296183]; BDNF (IntAct/BioGRID) [PMID 32296183]; BET1 (IntAct/BioGRID) [PMID 32296183]; BIK (IntAct/BioGRID) [PMID 32296183]; BMP10 (IntAct/BioGRID) [PMID 32296183]; BNIP2 (IntAct/BioGRID) [PMID 32296183]; BNIP3 (IntAct/BioGRID) [PMID 32296183]; BTN2A2 (IntAct/BioGRID) [PMID 32296183]; C11orf24 (IntAct/BioGRID) [PMID 32296183].
FAM209A interacts with C14orf180 (IntAct/BioGRID) [PMID 32296183]; C1GALT1 (BioGRID) [PMID 32296183]; C2 (IntAct/BioGRID) [PMID 32296183]; C3orf52 (IntAct/BioGRID) [PMID 32296183]; C4orf3 (IntAct/BioGRID) [PMID 32296183]; CANT1 (IntAct/BioGRID) [PMID 32296183]; CCL4L1 (IntAct/BioGRID) [PMID 32296183]; CCL4L2 (IntAct/BioGRID) [PMID 32296183]; CD53 (IntAct/BioGRID) [PMID 32296183]; CD59 (IntAct/BioGRID) [PMID 32296183]; CD81 (IntAct/BioGRID) [PMID 32296183]; CDIPT (IntAct/BioGRID) [PMID 32296183]; CDS1 (IntAct/BioGRID) [PMID 32296183]; CDS2 (IntAct/BioGRID) [PMID 32296183]; CLCA4 (BioGRID) [PMID 32296183]; CLDN19 (IntAct/BioGRID) [PMID 32296183]; CLDN2 (IntAct/BioGRID) [PMID 32296183]; CLDN4 (IntAct/BioGRID) [PMID 32296183]; CLDND2 (IntAct/BioGRID) [PMID 32296183]; CLEC4G (IntAct/BioGRID) [PMID 32296183]; CLN6 (IntAct/BioGRID) [PMID 32296183]; CMTM7 (IntAct/BioGRID) [PMID 32296183]; CNIH1 (IntAct/BioGRID) [PMID 32296183]; CNPY3 (IntAct/BioGRID) [PMID 32296183]; COL4A5 (IntAct/BioGRID) [PMID 32296183].
FAM209A interacts with COL8A2 (BioGRID) [PMID 32296183]; COMT (IntAct/BioGRID) [PMID 32296183]; COX4I2 (BioGRID) [PMID 33961781]; CTRL (IntAct/BioGRID) [PMID 32296183]; CTSA (BioGRID) [PMID 32296183]; CTXN3 (IntAct/BioGRID) [PMID 32296183]; CXCL16 (BioGRID) [PMID 32296183]; CYB561D2 (IntAct/BioGRID) [PMID 32296183]; CYB5B (IntAct/BioGRID) [PMID 32296183]; CYBC1 (IntAct/BioGRID) [PMID 32296183]; DEFB121 (IntAct/BioGRID) [PMID 32296183]; DEFB128 (IntAct/BioGRID) [PMID 32296183]; DNAJC30 (IntAct/BioGRID) [PMID 32296183]; DOLK (IntAct/BioGRID) [PMID 32296183]; EBP (IntAct/BioGRID) [PMID 32296183]; EMC6 (IntAct/BioGRID) [PMID 32296183]; EMD (IntAct/BioGRID) [PMID 32296183]; ENTPD3 (IntAct/BioGRID) [PMID 32296183]; EOGT (IntAct/BioGRID) [PMID 32296183]; ERG28 (IntAct/BioGRID) [PMID 32296183]; ERMP1 (IntAct/BioGRID) [PMID 32296183]; FA2H (IntAct/BioGRID) [PMID 32296183]; FAM20B (IntAct/BioGRID) [PMID 32296183]; FAM3C (IntAct/BioGRID) [PMID 32296183]; FATE1 (IntAct/BioGRID) [PMID 32296183].
FAM209A interacts with FCER1G (BioGRID) [PMID 32296183]; FDFT1 (IntAct/BioGRID) [PMID 32296183]; FIS1 (IntAct/BioGRID) [PMID 32296183]; FXYD3 (IntAct/BioGRID) [PMID 32296183]; GAST (IntAct/BioGRID) [PMID 32296183]; GET3 (IntAct/BioGRID) [PMID 32296183]; GHITM (IntAct/BioGRID) [PMID 32296183]; GIMAP1 (IntAct/BioGRID) [PMID 32296183]; GJB2 (IntAct/BioGRID) [PMID 32296183]; GKN1 (IntAct/BioGRID) [PMID 32296183]; GKN2 (IntAct/BioGRID) [PMID 32296183]; GOSR2 (IntAct/BioGRID) [PMID 32296183]; GPR108 (IntAct/BioGRID) [PMID 32296183]; GPR151 (IntAct/BioGRID) [PMID 32296183]; GPR37L1 (IntAct/BioGRID) [PMID 32296183]; GYPA (IntAct/BioGRID) [PMID 32296183]; HACD2 (IntAct/BioGRID) [PMID 32296183]; HHATL (IntAct/BioGRID) [PMID 32296183]; HMOX1 (IntAct/BioGRID) [PMID 32296183]; HMOX2 (IntAct/BioGRID) [PMID 32296183]; HTATIP2 (IntAct/BioGRID) [PMID 32296183]; IGFBP5 (IntAct/BioGRID) [PMID 32296183]; INSIG2 (IntAct/BioGRID) [PMID 32296183]; JAGN1 (IntAct/BioGRID) [PMID 32296183]; KIR2DL3 (IntAct/BioGRID) [PMID 32296183].
FAM209A interacts with LHFPL5 (IntAct/BioGRID) [PMID 32296183]; LPAR3 (IntAct/BioGRID) [PMID 32296183]; LRP10 (IntAct/BioGRID) [PMID 32296183]; MAL (IntAct/BioGRID) [PMID 32296183]; MARCHF2 (IntAct/BioGRID) [PMID 32296183]; MFF (IntAct/BioGRID) [PMID 32296183]; MGLL (IntAct/BioGRID) [PMID 32296183]; MIP (IntAct/BioGRID) [PMID 32296183]; MMD (IntAct/BioGRID) [PMID 32296183]; MMD2 (IntAct/BioGRID) [PMID 32296183]; MS4A1 (IntAct/BioGRID) [PMID 32296183]; MS4A13 (IntAct/BioGRID) [PMID 32296183]; MYADM (IntAct/BioGRID) [PMID 32296183]; MYADML2 (IntAct/BioGRID) [PMID 32296183]; NAPB (IntAct/BioGRID) [PMID 32296183]; NAT8 (IntAct/BioGRID) [PMID 32296183]; NCR3 (IntAct/BioGRID) [PMID 32296183]; NINJ2 (IntAct/BioGRID) [PMID 32296183]; NRM (IntAct/BioGRID) [PMID 32296183]; NXPE3 (IntAct/BioGRID) [PMID 32296183]; OLFM4 (IntAct/BioGRID) [PMID 32296183]; ORMDL3 (IntAct/BioGRID) [PMID 32296183]; OTOR (IntAct/BioGRID) [PMID 32296183]; PAQR7 (IntAct/BioGRID) [PMID 32296183]; PEDS1 (BioGRID) [PMID 32296183].
FAM209A interacts with PEDS1-UBE2V1 (BioGRID) [PMID 32296183]; PGAP2 (IntAct/BioGRID) [PMID 32296183]; PGLYRP3 (IntAct/BioGRID) [PMID 32296183]; PLN (IntAct/BioGRID) [PMID 32296183]; PLP1 (IntAct/BioGRID) [PMID 32296183]; PLP2 (IntAct/BioGRID) [PMID 32296183]; PLPP4 (IntAct/BioGRID) [PMID 32296183]; PLPP6 (IntAct/BioGRID) [PMID 32296183]; PMP22 (IntAct/BioGRID) [PMID 32296183]; PNLIPRP1 (IntAct/BioGRID) [PMID 32296183]; PRB1 (BioGRID) [PMID 32296183]; PTCH1 (IntAct/BioGRID) [PMID 32296183]; RHAG (IntAct/BioGRID) [PMID 32296183]; RPRM (IntAct/BioGRID) [PMID 32296183]; RTP2 (IntAct/BioGRID) [PMID 32296183]; RUSF1 (IntAct/BioGRID) [PMID 32296183]; S100A2 (IntAct/BioGRID) [PMID 32296183]; SCARF1 (IntAct/BioGRID) [PMID 32296183]; SCGB1D1 (IntAct/BioGRID) [PMID 32296183]; SCRG1 (IntAct/BioGRID) [PMID 32296183]; SEC22A (IntAct/BioGRID) [PMID 32296183]; SEC22B (IntAct/BioGRID) [PMID 32296183]; SEC61G (IntAct/BioGRID) [PMID 32296183]; SELENOK (IntAct/BioGRID) [PMID 32296183]; SEMA6C (BioGRID) [PMID 32296183].
FAM209A interacts with SERP1 (IntAct/BioGRID) [PMID 32296183]; SFTPC (IntAct/BioGRID) [PMID 32296183]; SLC13A3 (IntAct/BioGRID) [PMID 32296183]; SLC1A1 (IntAct/BioGRID) [PMID 32296183]; SLC30A8 (IntAct/BioGRID) [PMID 32296183]; SLC35A1 (IntAct/BioGRID) [PMID 32296183]; SLC35A4 (IntAct/BioGRID) [PMID 32296183]; SLC35B4 (IntAct/BioGRID) [PMID 32296183]; SLC35E3 (IntAct/BioGRID) [PMID 32296183]; SLC35G2 (IntAct/BioGRID) [PMID 32296183]; SLC38A7 (IntAct/BioGRID) [PMID 32296183]; SLC52A2 (IntAct/BioGRID) [PMID 32296183]; SLC7A14 (IntAct/BioGRID) [PMID 32296183]; SMCO4 (IntAct/BioGRID) [PMID 32296183]; SMIM1 (IntAct/BioGRID) [PMID 32296183]; SNORC (IntAct/BioGRID) [PMID 32296183]; STATH (IntAct/BioGRID) [PMID 32296183]; STX1B (IntAct/BioGRID) [PMID 32296183]; STX3 (IntAct/BioGRID) [PMID 32296183]; STX5 (IntAct/BioGRID) [PMID 32296183]; STX8 (IntAct/BioGRID) [PMID 32296183]; SYNGR1 (IntAct/BioGRID) [PMID 32296183]; SYT15 (IntAct/BioGRID) [PMID 32296183]; SYT15B (BioGRID) [PMID 32296183]; TECR (IntAct/BioGRID) [PMID 32296183].
FAM209A interacts with TEX264 (IntAct/BioGRID) [PMID 32296183]; TFRC (IntAct/BioGRID) [PMID 32296183]; THBD (IntAct/BioGRID) [PMID 32296183]; THSD7B (IntAct/BioGRID) [PMID 32296183]; TM6SF2 (IntAct/BioGRID) [PMID 32296183]; TMBIM6 (IntAct/BioGRID) [PMID 32296183]; TMEM100 (IntAct/BioGRID) [PMID 32296183]; TMEM107 (IntAct/BioGRID) [PMID 32296183]; TMEM11 (IntAct/BioGRID) [PMID 32296183]; TMEM120A (IntAct/BioGRID) [PMID 32296183]; TMEM128 (IntAct/BioGRID) [PMID 32296183]; TMEM140 (IntAct/BioGRID) [PMID 32296183]; TMEM141 (IntAct/BioGRID) [PMID 32296183]; TMEM14B (IntAct/BioGRID) [PMID 32296183]; TMEM14C (IntAct/BioGRID) [PMID 32296183]; TMEM203 (IntAct/BioGRID) [PMID 32296183]; TMEM208 (IntAct/BioGRID) [PMID 32296183]; TMEM218 (IntAct/BioGRID) [PMID 32296183]; TMEM222 (IntAct/BioGRID) [PMID 32296183]; TMEM229B (IntAct/BioGRID) [PMID 32296183]; TMEM236 (IntAct/BioGRID) [PMID 32296183]; TMEM243 (IntAct/BioGRID) [PMID 32296183]; TMEM254 (IntAct/BioGRID) [PMID 32296183]; TMEM42 (IntAct/BioGRID) [PMID 32296183]; TMEM43 (IntAct/BioGRID) [PMID 32296183].
FAM209A interacts with TMEM47 (IntAct/BioGRID) [PMID 32296183]; TMEM50B (IntAct/BioGRID) [PMID 32296183]; TMEM60 (IntAct/BioGRID) [PMID 32296183]; TMEM65 (IntAct/BioGRID) [PMID 32296183]; TMEM72 (IntAct/BioGRID) [PMID 32296183]; TMEM79 (IntAct/BioGRID) [PMID 32296183]; TMEM86A (IntAct/BioGRID) [PMID 32296183]; TMEM86B (IntAct/BioGRID) [PMID 32296183]; TMEM97 (IntAct/BioGRID) [PMID 32296183]; TMPRSS4 (IntAct/BioGRID) [PMID 32296183]; TMUB2 (IntAct/BioGRID) [PMID 32296183]; TNF (IntAct/BioGRID) [PMID 32296183]; TNFRSF10C (IntAct/BioGRID) [PMID 32296183]; TNMD (IntAct/BioGRID) [PMID 32296183]; TRAF3IP3 (IntAct/BioGRID) [PMID 32296183]; TRAM1L1 (IntAct/BioGRID) [PMID 32296183]; TSPAN2 (IntAct/BioGRID) [PMID 32296183]; TSPAN33 (IntAct/BioGRID) [PMID 32296183]; TSPAN7 (IntAct/BioGRID) [PMID 32296183]; TSPO (IntAct/BioGRID) [PMID 32296183]; TWSG1 (IntAct/BioGRID) [PMID 32296183]; UBASH3B (IntAct/BioGRID) [PMID 26186194, 28514442, 33961781]; UBE2J1 (IntAct/BioGRID) [PMID 32296183]; UBE2V1 (BioGRID) [PMID 32296183]; UBIAD1 (IntAct/BioGRID) [PMID 32296183].
FAM209A interacts with UNC50 (IntAct/BioGRID) [PMID 32296183]; UPK1B (IntAct/BioGRID) [PMID 32296183]; VAMP3 (IntAct/BioGRID) [PMID 32296183]; VAMP4 (IntAct/BioGRID) [PMID 32296183]; VAMP5 (IntAct/BioGRID) [PMID 32296183]; VKORC1 (IntAct/BioGRID) [PMID 32296183]; VMP1 (IntAct/BioGRID) [PMID 32296183]; WFDC2 (IntAct/BioGRID) [PMID 32296183]; WFS1 (IntAct/BioGRID) [PMID 32296183]; YIPF6 (IntAct/BioGRID) [PMID 32296183]; ZFPL1 (IntAct/BioGRID) [PMID 32296183].